APC
Homo sapiens, Harmonizome dataset Pathway Commons Protein-Protein Interactions

adenomatous polyposis coli. This gene encodes a tumor suppressor protein that acts as an antagonist of the Wnt signaling pathway. It is also involved in other processes including cell migration and adhesion, transcriptional activation, and apoptosis. Defects in this gene cause familial adenomatous polyposis (FAP), an autosomal dominant pre-malignant disease that usually progresses to malignancy. Disease-associated mutations tend to be clustered in a small region designated the mutation cluster region (MCR) and result in a truncated protein product. [provided by RefSeq, Jul 2008] (NCBI Entrez Gene Database, 324)

Link: http://www.ncbi.nlm.nih.gov/gene/324
Set type: interacting protein
Association: protein-protein associations from low-throughput or high-throughput protein-protein interaction data
Measurement: association by data aggregation

Genes (488):
FRG1, MATR3, PTK2, ENKD1, PPP6R1, SETDB1, PLEC, PCNA, HMMR, PSMC4, FZD6, GAB2, CSNK1E, FRAT2, EEF1A1, DIAPH3, GPRASP2, PSMD9, RASSF8, PSMC2, PXN, UBR5, RPS27, BAG2, MAGOH,
PSMA7, CDK17, NOSTRIN, TMEM33, PSMB6, NRDC, KRT13, FKBP15, ANXA7, PPP1R13B, HSP90AA1, HERC1, DST, MPDZ, PSMD14, SYNE1, MAGED1, PUF60, LCK, TMTC2, PSME4, JAK3, BUB1, PKP4, MCM3AP,
PPIH, MYH10, JAK1, PPP1R2, TANC2, PPP2R5E, PALS1, CDC25A, ADGRV1, PSMC6, ZNF106, MYH11, KIFAP3, SCRIB, RRP36, CEP295, PSME1, TRIM28, KEAP1, NHERF1, NRAS, PTBP1, BAG5, PHLDB2, CEP72,
KIAA1328, PSMD11, PHF6, ARHGEF4, GRIA4, KRT15, STRIP1, SEC16A, PPP6R2, SACK1H, SEC31A, PSMD2, SIAH1, AXIN1, FAM193A, PPP6C, SIKE1, DVL3, SOS1, KRT14, MOB4, PNISR, CEP89, PSMA8, PLEKHG1,
GSK3A, RANBP9, GRIN2B, DLG1, PSMB5, LAGE3, EPAS1, PELP1, KHDRBS1, FMNL1, DLGAP1, AIMP2, PSMA4, IQGAP1, SNRNP200, XIRP1, PSMD10, RAD21, TRIM41, MACF1, EIF3A, PPP2R5B, SUN2, SETX, IQCB1,
PIK3R1, SIPA1L1, PSMD7, SHKBP1, MYC, CASP3, CDK2, ENTR1, ARHGEF17, PBK, RAC1, ABRAXAS2, TRIM37, CFTR, ASAP1, WNT3A, CLPX, PSMD4, IGHA1, DDB1, HNRNPF, KRAS, CDH1, AMER3, ANKRD17,
TUBA4A, SEC23A, PPFIA1, RALY, PSMD13, PSMD5, RPA2, PDCD7, PPP2CB, PPFIBP1, GRAP2, NRF1, SUGP2, ESR1, KIAA1671, CLASP2, PSMD6, PSMB9, PSMD1, NCKAP5L, PSMB8, YWHAH, PSMC5, DNAJB1, HTRA2,
GNB1, BANF1, TEX15, HSPB1, RBMS1, CAMSAP2, NUP98, IL2RA, CDC42, EFNA1, PCMTD2, CGNL1, HRAS, GLIS2, SF3B2, COPS5, UNC45A, RNPC3, MPHOSPH9, HSPA5, PRPF3, HNRNPM, CYTH2, SERPINB4, MAPRE2,
COG5, RBM14, CNTROB, PARVG, ZNF318, ANAPC5, PROCR, NHERF2, TPR, SHC1, GNG2, KRI1, TAF1, PRKACA, YWHAZ, PTEN, TRIM21, GIGYF2, IL2RG, POM121, NUP214, PTPN11, PSMB4, RP1, HLTF,
IL2RB, TCHP, COPS4, SF3A1, CCDC88C, PSMA6, ELAVL1, FAM110B, NACC1, CKAP5, PPP2R5D, RB1CC1, NFATC4, TARDBP, EIF4G2, ERC1, ANKRD28, SNRNP48, FLNA, PPP2R5C, RBM4, PSMA1, BORA, FHOD1, CSNK1A1,
SCN3A, CAPZA2, XPO1, GAB1, ERI2, HNF4A, GSK3B, PTBP3, XRCC6, PPP2CA, LAT, CCNT1, LRP6, KRT17, YTHDC2, PSMD12, AMER2, AKAP11, AMER1, MTMR3, GRB2, NUP54, PPP2R5A, HGS, MAP3K1,
SACS, HIVEP1, CUL1, CTNNBIP1, CEP250, PCM1, KRT23, CEP192, ANKRD44, PPP1R9B, PSMB10, NUDC, USP9X, TACC3, MSH6, VIPAS39, RASAL2, NOL8, TENT4A, FBXO30, DYNC1H1, PSME2, KRT19, NEK4, KLHL40,
NUP58, KRT9, USP47, SMC3, ANAPC1, LATS2, ATOSA, PSMA5, CEP85, NAV1, PSMB7, DVL1P1, PSMB3, SNX18, TCF20, C4A, HSD17B4, KRT5, RNF146, STIP1, STRN4, CSNK2B, PSMA2, PSMA3, DVL1,
EPHA2, NOTCH2, CDC14A, MCM5, HNRNPUL1, SFN, PTBP2, ACACB, PIK3CG, KIF3A, OFD1, CELF1, DLG3, PIK3R6, PPP2R1B, AGFG1, CTNNB1, LRP8, EPS8, CDC42EP1, CSNK1G1, ADGRL1, MUC1, MBD5, USP10,
USP54, TRIM33, GSKIP, BACH1, DVL2, PHF5A, SMC1A, ACTN1, OTUD4, PPP2R1A, PRKAR1A, HSPA1B, HECTD1, FLII, KIF5B, NUP42, CROCC, TNKS, SIPA1L3, PARD3, AP2B1, PSMC3, XRCC5, HNRNPH1, ZRANB1,
PSMB2, OGT, AXIN2, ARHGEF2, PSMD3, CTNNA1, ING5, VAV1, SF3B1, HIRA, MAD2L1, MYBBP1A, PIMREG, EXPH5, GOLGA2, FGFR1OP2, NAV3, SKP1, SRRM1, PSMB1, MIA3, CCDC77, SPTBN2, ALMS1, TBK1,
MAPRE1, SPECC1L, NUP153, CREBBP, NCKAP5, SACK1D, NUP160, FRAT1, NARF, PPP1R9A, CELF2, BBS9, RANBP2, TNRC6B, TUBGCP3, KRT79, CSNK2A1, SLMAP, LCP2, TBKBP1, SUPT16H, FBF1, NOTCH1, NAV2, XPC,
TAF15, PIK3CB, DYNLL2, SRC, IQGAP3, CDC34, MYH2, AMOTL1, UPF1, MYO6, LARS1, LAMA4, ERBIN, H1-4, GIPC1, DLG4, PIK3CA, IL2, CTBP1, STK24, HIVEP2, LRRFIP2, YWHAQ, KRT1, RBM4B,
PUM1, CSNK1D, LZTS2, NEB, PSMF1, TRIM27, BTRC, LAMA3, PTPN13, STRN3, CTTNBP2NL, STRN, FYTTD1, TFAP2A, AMOTL2, FZD5, COG4, RCN2, SPTBN1, BUB3, PDGFRB, PSME3, UBC, PATJ, PSMC1,
MAP2, FBXW11, PSMD8, ZMAT5, TUBGCP2, JUP, PDGFB, CAMSAP3, NINL, VPS33B, STXBP4, BUB1B, KIF3B
